E4F1 (E4F transcription factor 1)
Homo sapiens, ChEA3 tissue library, cervix

Content: genes co-expressed with the factor in samples of this tissue

Co-expressed genes (300):
KLHL17, DUS1L, EME2, MIIP, AMDHD2, PIM3, FASTK, HAGHL, MCRIP2, CHTF18, ADCK5, NAPRT, TONSL, PHB2, GPT, PPP1R16A, NT5C, GLI4, PKMYT1, MAPK12, AP5Z1, RHOT2, CAPN10, NOTUM, HDAC10,
LRRC14, OPLAH, SLC33A2, CCDC78, PIGQ, FBXL6, ASPSCR1, LRFN4, N4BP3, TAS1R3, SLC49A3, TEDC2, RFNG, YDJC, TIGD5, METRN, TELO2, SLC26A1, PRAP1, FAAP100, FCSK, HSF1, WDR90, RHPN1, CIMAP1B,
TEDC1, PAXX, FSCN2, AJM1, MYL5, JMJD4, DNASE1L2, AP5B1, ANTKMT, PISD, TRAF4, BRAT1, TBL3, PCNX3, UAP1L1, NDOR1, KB-226F1.4, NTN3, RP11-216M21.1, RELT, CASKIN2, PEX11G, LMF2, SHARPIN, RECQL4,
PYCR3, ABHD17A, GMPPB, FUT7, CAPN15, TEPSIN, THAP7, LENG9, GPS1, TP53I13, MAFG, SLC4A2, CRACR2B, NUBP2, MAMDC4, ZFPM1, HES4, PROB1, LZTR1, ZDHHC8, PLEKHF1, ABHD8, SLC16A3, TRMT2A, FUOM,
ZNF598, ZFTRAF1, UBALD1, SNAPC4, HIC2, TRMT61A, LIME1, RHBDL1, CARNS1, DUS3L, RANBP1, PLEKHH3, CIAO3, RPUSD1, BBC3, PKN3, COMTD1, TPRN, SNRPGP18, CBARP, C8orf82, GPAA1, TMC6, TAF1C, PKD1,
APBA3, TSPAN4, BCAR1, F12, SBF1, RP11-452D2.2, GTF2IP13, ABCA7, NCAPH2, TNFRSF12A, FBXL9P, ABTB2, SPHK1, SPSB3, DCAF15, RP11-822E23.6, PNKP, TIMM44, ARVCF, CDT1, ASPNAT, MVD, STK11IP, CYBC1, TPRA1,
SLC25A10, DGKQ, SCRIB, PCYT2, DALRD3, FAM53A, GFUS, SIRT7, URAHP, SIGIRR, RP11-1212A22.1, TRAPPC14, YJU2B, IRF2BP1, ATG4D, C19orf25, LRRC45, POLRMT, IFRD2, SLC39A13, WDR24, TRABD, CTU2, RP11-20I23.3, H3C8,
NPDC1, FLYWCH1, FASTKD4, NME3, PKDCC, RNF123, CRYGN, IL17RC, PIDD1, EGLN2, SLC26A6, JUNB, DGAT1, PRSS56, REXO1, TRIM47, GCAT, RABL6, SLC7A5P1, DPP7, TRBV14, FZD9, SSBP4, B4GALNT4, ABCB8,
APRT, AC002310.13, PGP, ARHGAP23P1, BOP1, SLC52A2, RP11-613E4.5, PNPLA2, CCDC34P1, PPP1R35, RP11-216L13.21, RAC3, INPP5E, PLEKHG4, BRICD5, ZNF276, SCRN2, NDUFA11, GIGYF1, SACK1G, DUSP8, FBXW5, FSTL3, ZC3H3, RP11-175B9.2,
EPOP, WDR81, SLC2A8, GRK6, ICAM5, MIEF2, PLEKHJ1, NYAP1, ADAT3, NECAB3, CYP2T1P, SMIM29, SELENOM, PNPLA6, RAB26, HIP1R, RIMBP3, CTC-398G3.1, RP11-416A17.1, H2AC4, AXIN1, CBX6, ARFGAP1, NFKB2, FBXL19,
MUS81, APC2, SLC75A1, SIPA1, ZNF707, DDX3X, SLC26A11, MYADML2, FREY1, DCXR, C19orf67, DAGLA, HEXD, GAS2L1, TSSC4, SEMA3G, GRIN3B, DECR2, AC140725.7, IER2, RASSF7, PUSL1, GPR137, ANKRD9, NSMF,
TMEM161A, CDK10, CLCN7, PDIA2, MIGA2, IFITM5, TNK1, HPS6, CYP2D8P, SMPD2, RHBDD3, KIFC2, ARRDC1, GREP1, ATG2A, PRR22, DXO, CPSF1, MRPL38, GLTPD2, GALK1, SLC16A11, KIF26A, CCDC154, TRIP6
